Organism: Homo sapiens
Source: Enrichr library PheWeb 2019
Set type: genes mapped to variants associated with a trait
Resource: http://pheweb.sph.umich.edu/

Genes (29):
AL445989.1, ALDH1L1, CELF2, CNOT4, DESI1, FREM1, GDF15, GLI3, GPD2, IKBKB, IPO9, IRX1, LMOD1, LURAP1L, MUC17, NAV1, NIPAL2, OCA2, PGD, POU2AF2, PSD3, PTPRD, QKI, RANGAP1, SERPINA12,
SYN3, TM4SF18, TYRP1, ZDHHC19

Gene set: Ptosis of eyelid
